Organism: Homo sapiens
Source: Enrichr library DSigDB
Set type: genes related to a drug: targets, kinase assay hits, perturbation signatures and literature links
Resource: http://tanlab.ucdenver.edu/DSigDB/DSigDBv1.0/

Genes (36):
- APLNR (apelin receptor)
- ARNT (aryl hydrocarbon receptor nuclear translocator)
- ATXN2 (ataxin 2)
- CCR6 (C-C motif chemokine receptor 6)
- CD14 (CD14 molecule)
- CHRM4 (cholinergic receptor muscarinic 4)
- CSNK2A1 (casein kinase 2 alpha 1)
- CXCR6 (C-X-C motif chemokine receptor 6)
- DRD3 (dopamine receptor D3)
- EHMT2 (euchromatic histone lysine methyltransferase 2)
- GFER (growth factor, augmenter of liver regeneration)
- GLP1R (glucagon like peptide 1 receptor)
- GMNN (geminin DNA replication inhibitor)
- HCRTR1 (hypocretin receptor 1)
- HSP90AA1 (heat shock protein 90 alpha family class A member 1)
- IDH1 (isocitrate dehydrogenase (NADP(+)) 1)
- IL1B (interleukin 1 beta)
- ITGAM (integrin subunit alpha M)
- KAT2A (lysine acetyltransferase 2A)
- KDM4A (lysine demethylase 4A)
- MCL1 (MCL1 apoptosis regulator, BCL2 family member)
- MITF (melanocyte inducing transcription factor)
- NR2E3 (nuclear receptor subfamily 2 group E member 3)
- NR2F2 (nuclear receptor subfamily 2 group F member 2)
- NR5A1 (nuclear receptor subfamily 5 group A member 1)
- NR5A2 (nuclear receptor subfamily 5 group A member 2)
- OPRD1 (opioid receptor delta 1)
- OPRM1 (opioid receptor mu 1)
- PAX8 (paired box 8)
- PRMT1 (protein arginine methyltransferase 1)
- PRNP (prion protein (Kanno blood group))
- SLC39A7 (solute carrier family 39 member 7)
- SMAD3 (SMAD family member 3)
- TACC3 (transforming acidic coiled-coil containing protein 3)
- TDP1 (tyrosyl-DNA phosphodiesterase 1)
- VDR (vitamin D receptor)

Gene list: pyrithione CTD 00000427
